Organism: Rattus norvegicus
Source: miEAA, GO Annotations indirect mature

microRNAs (4):
rno-miR-150-5p, rno-miR-203a-3p, rno-miR-29a-3p, rno-miR-29b-3p

microRNA set: positive regulation of histone deacetylase activity (GO:1901727)
